Organism: Homo sapiens
Source: Harmonizome dataset GO Molecular Function Annotations 2025
Set type: molecular function
Association: gene-molecular function associations from curated gene annotations
Measurement: association by literature curation

Genes (10):
ATP4A, KCNJ11, VTA1, ADPRH, SOAT1, PDXK, ATP1A4, PM20D1, ATP1A2, HDAC4

Gene set: potassium ion binding
Interacting selectively and non-covalently with potassium (K+) ions. (Gene Ontology, GO_0030955)
Link: http://amigo.geneontology.org/amigo/term/GO:0030955
